tricuspid valve morphogenesis
Homo sapiens, Gene Ontology annotations

The process in which the structure of the tricuspid valve is generated and organized.

Identifier: GO:0003186
Parent terms: is a atrioventricular valve morphogenesis; part of tricuspid valve development
Child terms with annotated genes: tricuspid valve formation (1)
Aspect: biological process
Evidence codes: IEA electronic annotation; IMP mutant phenotype; ISS sequence or structural similarity

Genes annotated directly (5):
- ADAMTS19 (ADAM metallopeptidase with thrombospondin type 1 motif 19): involved in, IMP PMID:32323311
- HEY2 (hes related family bHLH transcription factor with YRPW motif 2): involved in, ISS; IEA
- BMPR2 (bone morphogenetic protein receptor type 2): involved in, ISS
- BMPR1A (bone morphogenetic protein receptor type 1A): involved in, ISS; IEA
- TGFBR2 (transforming growth factor beta receptor 2): involved in, ISS; IEA

Further genes annotated to more specific terms (1):
- ZFPM1 (zinc finger protein, FOG family member 1)
